# PD181709

Organism: Homo sapiens
Source: Probes & Drugs

Targets (6):
- ADRA2A (adrenoceptor alpha 2A): biochemical pActivity 6.3
- ADRA2C (adrenoceptor alpha 2C): biochemical pActivity 6.3
- ADRA1A (adrenoceptor alpha 1A): biochemical pActivity 4.82
- ADRA1D (adrenoceptor alpha 1D): biochemical pActivity 4.82
- ADRA2B (adrenoceptor alpha 2B): biochemical pActivity 6.3
- ADRA1B (adrenoceptor alpha 1B): biochemical pActivity 4.82
